Organism: Mus musculus
Source: MSigDB 2026.2.Mm, Mammalian Phenotype Ontology

Members (15):
- Dcun1d1 (defective in cullin neddylation 1 domain containing 1)
- Eef1a2 (eukaryotic translation elongation factor 1 alpha 2)
- Fads2 (fatty acid desaturase 2)
- Fubp1 (far upstream element (FUSE) binding protein 1)
- Fus (fused in sarcoma)
- Myc (Myc proto-oncogene, bHLH transcription factor)
- Polm (polymerase (DNA directed), mu)
- Prkdc (protein kinase, DNA activated, catalytic polypeptide)
- Rab13 (RAB13, member RAS oncogene family)
- Rassf5 (Ras association (RalGDS/AF-6) domain family member 5)
- Rev1 (REV1, DNA directed polymerase)
- Sash3 (SAM and SH3 domain containing 3)
- Sgpl1 (sphingosine phosphate lyase 1)
- Traf2 (TNF receptor-associated factor 2)
- Was (Wiskott-Aldrich syndrome)

Gene set: MP_SMALL_LYMPHOID_ORGANS
reduced size of lymphatic tissues
Exact source: MP:0000687
